Disease: intrahepatic cholestasis of pregnancy
Species: Rattus norvegicus
Database: Rat Genome Database disease ontology annotations
Description: An intrahepatic cholestasis characterized by reversible cholestasis typically occurring in the second or third trimester of pregnancy, elevated serum aminotransferases and bile acid level and resolution of symptoms by 2 to 3 weeks after delivery.
Identifier: DOID:0070227
Synonyms: cholestasis of pregnancy; familial intrahepatic cholestasis of pregnancy; familial recurrent intrahepatic cholestasis of pregnancy; gravidic intrahepatic cholestasis; ICP; obstetric cholestasis
Parent terms: is a intrahepatic cholestasis; is a Pregnancy Complications
Child terms with annotated genes: intrahepatic cholestasis of pregnancy 1 (1); intrahepatic cholestasis of pregnancy 3 (2)
Evidence codes: ISO sequence orthology

Genes annotated directly (6):
- Atp8b1 (ATPase phospholipid transporting 8B1): ISO from CTD
- Abcb4 (ATP binding cassette subfamily B member 4): ISO from CTD
- Vcam1 (vascular cell adhesion molecule 1): ISO from CTD PMID:28851649
- Hdac3 (histone deacetylase 3): severity, ISO PMID:28697498
- Tnf (tumor necrosis factor): ISO from CTD PMID:23627780
- Il18 (interleukin 18): severity, ISO PMID:28697498

Further genes annotated to more specific terms (1):
- Abcb11 (ATP binding cassette subfamily B member 11)
